neoplasm of the lung
Homo sapiens, Harmonizome dataset GWASdb SNP-Phenotype Associations

Tumor of the lung. (Human Phenotype Ontology, HP_0100526)

Link: http://jjwanglab.org/gwasdb/gwasdb2/gwasdb2/go_trait/HP:0100526
Set type: phenotype
Association: gene-phenotype associations by manual GWAS curation
Measurement: genetic association by data aggregation from genome-wide association and other genetic association studies

Genes (1251):
APOE, XKR6, CHRNA3, HYKK, TERT, TOMM40, LPA, TP63, LDLR, TMEM258, IREB2, CHRNB4, ALG14, VTI1A, DNAH11, APOM, POLR1H, HCG18, ABCF1, WHR1, CFB, HLA-DQA1, MTMR3, C2, PPP1R18,
LRFN2, RNF39, MSH5, HCG9, TCF19, CLPTM1L, BPTF, MUCL3, TSBP1, BTNL2, POLR1HASP, CHRNA5, HMGCR, HORMAD2, ZFP57, FLOT1, ABCG8, TRIM31, XXYLT1, TNXB, C6orf15, RBFOX1, PSORS1C1, LOC100129636, SLCO1B1,
NOTCH4, EIF4E2, LOC100507065, OR12D3, FADS1, FCGBP, FGF13, ABCC4, SAXO1, FADS2, TRIM10, DAB1, NELL1, CMKLR1, NBAS, LDB2, JAZF1, TSPAN15, KIF16B, MYRF, PDE3A, PGBD1, ERCC2, CELSR2, FEN1,
FAM13A, IFNLR1, CACNA2D1, SEZ6L2, TGM5, PIEZO2, SLC6A6, ACTA2, ZNRF3, ADAMTS7, STXBP5, PRRC2A, TMEM163, GPANK1, STK39, SEC63, SORCS2, ZNF670, CACNA2D3, VLDLR, M6PR, PHC1, LOC100132891, VARS2, MAP2K4,
EML1, KCNJ3, RBMS3, PCDH9, TLE2, CDH2, SKIC2, ASCC2, PDCD6, RGS7, UBR1, KCNN3, LPP, DSCAM, LOC100507424, ZNF254, FKBP11, RARS1, CALCR, ERVV-2, MEOX2, MALRD1, ODAD2, EGFL8, CTNNAL1,
SLC51A, KCNIP4, ITGA9, CARMIL1, ANKS1A, GPC5, USP10, VWDE, APBA2, RYR2, PLCB1, EYA2, LILRB4, TFDP2, APOC1, CYP4F8, ELP1, DPF3, ARHGAP35, CLPB, PHACTR2, NCOA2, KAT2B, PRDM15, THSD7B,
LAMA1, DLST, DTNB, ZFAND4, LINC00189, IL1RAP, CDH8, CNTNAP2, PDE1A, BCR, LRMDA, CDC123, PRR16, PYY, C8orf34, DCC, SMAD6, NALCN, NDUFA3, SLC35D2, LTA4H, AKAP13, KLRG1, DELEC1, PUS10,
ABCC1, ZC3HAV1, TRAPPC9, APP, KLHL32, PTPRJ, CPS1, FBLN5, FARP1, CACNA1C, C5, CACHD1, FAM178B, SH3PXD2B, OGFRL1, MAP3K5, FRMD8, TRMT2A, IL7R, DENND11, FAM53A, GALNT10, HSP90AA6P, RAB17, PCSK6,
HSP90B1, PTPRD, MPP7, PALS1, USP34, IQSEC3, CACNB2, ITPR2, CNTN5, FRMD5, LOC339975, CSMD1, DDX39B, METTL2A, SPINT1, SUPT3H, GPR149, CHN2, TRPM1, CPNE5, FRRS1L, BSG, DERA, MAN1B1, MAP2,
MDGA2, ARFGEF1, SHLD1, GALNT1, PDZD2, AIG1, SPMIP2, EGFR, AKAP6, MAGI1, SLC26A3, SHROOM3, LOC146513, IGF1R, MCTP1, ZMYND15, NTM, CHODL, NR2C2, ROBO2, BBOX1, CADM1, PLK3, ANGPT4, HPSE2,
KCNE1, TTYH1, RNF144B, DNAH6, TBL1XR1, CASZ1, LOC100507195, ITPR1, PCDH7, LOC441601, CAMKMT, ARHGAP24, GARIN2, SLC13A5, STN1, PLEKHG4B, CADPS, MYH9, WDR64, SLC2A7, SLC17A1, MACROD2, LRP1B, CDK8, SRD5A2,
KDM1A, TMEM106B, EEPD1, UBASH3B, ABCC6, FLT3, ALKBH6, SRD5A3, CHST11, ANKFN1, TPK1, NRXN3, CHD9, ADAMTSL3, ELMO1, ERBB4, PXDNL, ZNF385D, CYP2C8, BMPR1B, SMAD3, ATP2A3, DOCK1, TMCO6, CYP39A1,
MAP4K4, PPEF1, PRC1, EHMT2, JAML, ZC3H3, TRPC7, USH2A, CA10, CLIP3, SUSD5, SLC6A3, COL25A1, MSC, ERLEC1, SUN5, SRGAP1, PRICKLE1, CXCL13, CDH13, SGMS1, TSHZ2, CAPN12, TCEA3, ZBTB16,
EFCAB8, NOL8, MEMO1, MORF4L1, EHBP1, LINGO2, KIAA1671, CMKLR2, CELSR1, PCDH17, USP45, CAPSL, COL19A1, PAX2, SPON1, KHDRBS2, DSE, P3H2, SCARB1, LOC100506985, NAALADL2, SLX9, TOGARAM1, CREB3L2, BCL11B,
LHPP, ALPK3, FGF12, GALNT12, NRG3, GRIN2B, RPS6KA2, AOX2P, DEUP1, SDHAF3, REXO4, DMD, UBE2E2, PTPRO, PAQR5, GPA33, VIT, RHD, TP53BP1, TTC7A, CLCN6, GLDN, ITGAM, ADARB2, KCNIP1,
JADE2, PRKG1, NIM1K, AIFM2, TOM1, SP100, SECTM1, EBF3, TMEM248, TIE1, SEMA6D, ZBTB7C, AHSA2P, WNK1, AGBL4, MYLK, NUCB2, ZNF652, SCFD2, CLCC1, MMS19, FBXO11, CENPP, ZNF407, NREP,
PRKN, LINC01621, SLC13A1, LRPPRC, UST, ULK2, EIF2B3, PPARA, GTSF1, PSD3, TENM2, RNF168, PACRG, ATP6V0A4, SETBP1, TAF9, KCNQ1, FMN2, LOC644662, DCLK1, CETP, SOX5, LINC00540, FRMD4A, ARMC8,
AGBL1, DPH6, MRPL54, SPAG16, ADGRA3, LOC285692, SGCZ, CLSTN2, TMEM255B, EIF2S1, TAFA5, ACTN4, PELI2, FOXP1, MRPL23, CCSER1, CAMTA1, LOC283194, ZNF804B, ALDH7A1, NELFE, CFAP43, GABRB3, ARHGEF10, NEGR1,
EIF3K, RYR1, DENND4B, ZNF229, HEMK2, PTPRS, HS6ST3, LBH, PTPRK, PPFIBP2, CSMD2, ERG, PTCH2, SEZ6L, HELQ, EIF3E, C6orf89, ASS1, FBLN1, ESRRG, TFEC, COL13A1, NGEF, PIP4K2A, AMPD3,
IP6K2, TMEM87A, PPA2, AGPAT3, BRD1, HDAC4, PTPRM, TNIK, KCNJ4, PDZRN4, SNTG2, TMEM132D, THTPA, SLC17A2, SFTPB, KLF12, MS4A2, NMRAL2P, GPR158, MICAL3, ACSBG1, MAGI2, SLC8A1, TBC1D22A, GALNT18,
GRAMD1C, MTUS2, AHCTF1, AP1S3, PSMA4, CLASP2, LOC440600, ARHGEF3, ELF3, MACROD1, KIAA1217, LIMCH1, GBA3, DOP1A, MLPH, GRID1, KIF13B, HCG27, DLG2, CTNNA2, GNAI1, LRRC4C, HEG1, NUDT3, PITPNM3,
OSBPL5, RERG, GATAD2B, MIS18BP1, ZFPM2, CNTN4, TBC1D8, DOCK5, SLC38A4, ECM2, ASTN2, SLC39A1, KMT2E, PLPP3, CDH23, GUCY1A2, PPARGC1A, BAZ1A, SLC9A9, SORBS3, MCHR2, MYO16, BSN, LNX1, KCNH1,
DGKI, REM1, TMEM222, EFR3A, CEP128, SCHIP1, PCDH15, SORCS1, AKNAD1, SERPINB11, HS3ST4, GARIN1B, LOC339862, UMODL1, DIS3L2, ABCC11, CADM2, PTPN13, NAV2, ABCC2, TAF1A, PRKCB, WDR72, PKHD1, ARK2C,
FMN1, DMPK, GABRB1, MIR3135B, AADACL3, ATP8A2, CHCHD3, PLD5, NPFFR2, RNF43, ROR1, LPXN, ANKS1B, PPME1, PCDHA9, WHRN, MRPL47, RASGRP3, ARID1A, LINC00473, ATP6V1E1, LOC728755, LUZP2, SBF2, MAD1L1,
GLIS3, UBE2W, ASPA, IQCJ, KCNB1, LAMA2, ELOVL6, UBOX5, SMAD7, INSC, ST8SIA6, LOC145845, SCAF11, SEMA5A, TGFB2, SLC24A3, LOXHD1, MARCHF1, PATJ, SECISBP2L, MTHFR, UTP18, PLCL2, TMEM183A, SLIT3,
SPIDR, ATP2B2, MROH2A, SCLT1, RAI1, ZNF287, SEZ6, GALNT13, CDH4, MYO3B, GRM7, MTUS1, ERN2, ADGRB3, LRBA, LINC00687, SH2D4B, PLB1, PDGFB, FAT4, RANBP1, ADARB1, SASH1, ITPR3, AIMP2,
RAD21, ONECUT2, GALNTL6, CCDC174, TMEM165, NKAIN3, LYN, SCUBE1, ITGB2, CFAP61, SAMD3, FAM111B, RELN, PDZRN3, MICOS10-NBL1, DCAF4, FAM163A, THADA, CLIC5, NUP160, SPTBN1, LRP5L, KMO, SCN3A, CSPP1,
MAN2B2, PADI3, PARD3B, CFAP299, SLIT1, CD38, CTIF, FGF6, SGCD, ERC2, ENTREP2, PELP1, SNAP25, ATXN1, IRAK3, NXPH1, OSBPL1A, ABCC5, FRMD6, LINC00578, SGK1, SNCA, SEMA3E, TOX, ARHGAP15,
CLOCK, TRMT9B, SLC14A2, NFIA, ZFHX3, TG, MPEG1, KCNMA1, PRUNE2, SLC1A2, GAN, AFDN, ABCA13, LTA, PTCHD3, PREX2, LAMA4, CMBL, XPO1, CHRM3, CALN1, IQGAP2, ABLIM1, RBM47, CAMK1D,
TRIM22, DOCK2, DOCK10, CDH10, BASP1, CTNND2, PLCXD2, SP140, ANO10, ABCG1, ASIC2, LARGE1, C19orf44, TEAD1, MAP3K7CL, GPSM2, EIPR1, PRMT3, ANO3, RAD23B, LOC100506023, RRN3P2, PDCL2, FREM1, TACC2,
MFAP2, USP43, UPK1B, MMP14, EYS, UBE2G1, CHD2, LOC100287329, PBX1, DENND1B, TTC1, HMGXB4, HDAC9, NEBL, ZNF695, CALHM5, KPNA3, APAF1, GSG1L, IKBIP, TFPT, OSBPL3, LMNB2, HDX, ZBTB10,
TACR1, SMARCB1, FXYD6, TBXAS1, KLHL31, KDM4B, DLGAP1, JARID2, TNFSF13B, MPPED1, CCDC134, STAM2, MAP3K21, STON1, LOC729506, SERPINA5, CEMIP, ABCA8, FOXN3, TSPAN9, CSGALNACT1, PRPF31, TGFBR3, KIF26B, ZFYVE1,
DZANK1, LMNA, LHFPL6, ABAT, SPACA1, SLC2A5, BACH2, MAPK4, SEPTIN4, CLCN3, FGF1, HNRNPM, WSCD1, EPHA6, CGNL1, CACNA1S, ACOXL, ARFIP1, C3, TCF3, SMYD3, RFTN1, CALD1, ALOXE3, PTPRVP,
RPS9, LCN10, CALHM4, CYP4F12, KCTD16, ITSN1, ERI1, AAA1, SAA2, IL1RAPL1, RGS6, SULF1, DACH2, CLNK, BANP, F2RL2, ADCYAP1, LSAMP, IGSF21, CARD8, ETV6, TXNDC8, CPM, PMM1, DESI1,
RSPO2, ADAMTS17, OXCT1, AHDC1, PRKCH, UFM1, IFT81, PAGR1, ATP2A2, PRDM6, MAP3K20, EIF2AK1, ATP10B, RAB32, MEI1, HSD11B1, SIGLEC15, CCDC6, SLC10A2, PLBD1, LGMN, ADGRD1, FHIT, DEMA1, GCNT1,
SCOC, CNN3, CD44, RNF217-AS1, ONECUT1, MYH14, PRRX2, TIMP2, RIMS3, SLC9C2, TSPAN11, ZNF767P, NEDD9, MMP16, VGLL4, SH3BP5, DCN, FAT3, SLC25A21, CPNE4, AARD, CBFA2T3, BICDL1, TTC7B, LAMC3,
PPFIBP1, STK10, DNAH17, FGFR2, SCN5A, RYR3, DCLK2, SLC34A2, PHF24, GPM6A, TARBP1, TJP2, TAS2R38, DPY19L2P2, ABL2, EPHX1, JPH3, FRMPD4, PLXDC2, CUX1, CPNE2, PMEPA1, C1orf21, LRRC20, NKAIN2,
DDX60L, LAIR2, NBEA, C1orf198, CNTNAP4, SYT17, CPPED1, ANKRD44, NDE1, CAMKK1, AAK1, HVCN1, BMP5, NOSTRIN, GALNT17, VASP, SLC25A31, LSP1, SELENOO, FLVCR2, FAM114A1, SURF4, FOXI1, PSMC6, PRKRIP1,
GCSAM, MTMR4, RBFOX3, SRRM4, LOC100505938, B3GAT1-DT, ATE1, DNAJB14, SERGEF, STK17A, LOC157273, STXBP6, SYT1, LARS1, ASPH, ITLN2, IGSF11, PRPS2, SLFNL1, IL6R, EBF2, RSU1, CTNNA3, GTF2A1L, SEC14L3,
PDGFD, DYNLL2, IL1RAPL2, NFATC2, ACSM4, ZFYVE28, MYO10, GRIA3, CREB5, CCDC171, LOC400794, PTAR1, PCCA, STK32C, WWOX, SPRED1, GPR68, KSR2, ARHGAP25, RALGDS, HHAT, TRIM36, SCMH1, PES1, ACOT2,
LRP8, GOLT1B, TAFA2, PART1, MYCL, SMIM23, DDX10, MRO, MYO1F, PCNT, SPATA17, GFRA1, ADAMTS20, UROC1, TENM4, SLC38A10, SLC22A16, TTC29, DRC1, SHISA6, CORO2B, YIPF4, EXOSC9, TRIM77, GRK5,
PDE4D, PDE2A, CLRN1-AS1, TEX14, ITGA6, NTN1, CREG1, COL5A1, CCDC148, RBMX, BCL3, HMG20A, MGAM, GALNT5, LAMB1, SLC39A11, PHLDB2, LOC100506393, VWC2L, PAK5, SLCO3A1, SNX29, GRID2, WNK2, PPM1E,
HYAL4, MALT1, SH3GL3, PKIB, MMP11, QTGAL, HPCAL1, TAX1BP3, PRMT7, LST1, MICU3, LOC100506944, RASGRF2, ZNF2, PHACTR1, PRDX6, GRIA4, LRRC28, BCAS3, SLC45A4, MTCL1, RPS24, ZNF775, CNOT3, CRB1,
PKP1, RNF150, LDLRAD4, TPTE, CD80, LAMB4, TRDN, RGS5, CDK5RAP2, CCDC102B, NFATC3, DPYD, DPYS, CNDP1, TIMMDC1, LOC100506272, VRK3, TANC1, AGAP1, CTBP2, FBXW11, LINC01121, ACO2, GYS2, AK5,
RECQL, MRPS14, ANTXRL, DAPP1, PLA2G4A, PLXNA4, HSPA4L, AKAP1, STON1-GTF2A1L, CA12, MEIS2, ETS1, TAF13, RSPH4A, GRB2, BPIFA3, BAG3, TTC39B, SREBF2, AFF3, SPAM1, DNAJC18, ZFP91, CNTF, LRP2,
PANX2, LRP12, CHRDL1, SEMA3C, NSL1, MT1H, EREG, TMA16, CLN8, LOC285627, CRIM1, LMO1, SCLY, LMBR1, ATP13A2, MAST4, SPIN1, COPS9, ENPP1, CDIN1, DRD2, ZRANB2-AS1, ARHGAP22, NUMB, TSPAN33,
COL4A4, EMILIN2, HLCS, BARX2, ZNF726, RAB35, NRG1, DTNA, PDE11A, PADI4, LOC100507661, TKTL1, NEK1, SERPINB5, HNRNPH2, CACNG2, NFKBIL1, RMST, CHRNA7, RIMKLA, MYOCD, ABCA1, TNS3, SLC15A5, MN1,
INTS9, HSF5, NSMCE2, DSEL, ANK2, PFDN4, SMARCA2, ABLIM2, BOK-AS1, ZNF385B, PPP1R14C, SPPL2B, KIN, OLFML2B, CDX1, TCF7L1, PMS2, DGLUCY, AKAP7, LY86, CHDH, OSTM1-AS1, LIN28B, MGLL, GPAT4,
SBF1, B3GAT1, FGF7, ESR1, KANK2, ZMAT4, RBBP5, SVIL, RALGPS2, FGF14, CHERP, RSBN1L, FASTKD4, FAM3B, LOC643542, ITIH2, AMPH, ANK1, POLR3A, TRIM37, EYA1, VWF, INPP4B, ZNF514, EDA,
SETD7, COX17, SPATA24, NFASC, LRRC3B, CMIP, CDH9, DNHD1, GLI2, GUCY1A1, NLGN1, CTPS1, GABRB2, PAG1, DGKB, KERA, CCL25, PAPPA2, LINC02389, RAB3C, PNPLA1, CTRB1, LOC100506497, CPA6, ITGBL1,
CECR2
